Organism: Caenorhabditis elegans
Source: WormEnrichr library PPI Hubs BioGRID 2018
Set type: interaction partners of the named gene

Genes (12):
- act-1 (Actin-1)
- act-2 (Actin-2)
- act-3 (Actin-3)
- act-4 (Actin;Actin-4)
- air-2 (Aurora/IPL1-related protein kinase 2)
- cls-2 (Protein CLASP-2;TOG domain-containing protein)
- dlc-1 (Dynein light chain 1, cytoplasmic)
- elb-1 (Ubiquitin-like domain-containing protein)
- mrt-2 (Cell cycle checkpoint protein RAD1 homolog mrt-2)
- nob-1 (Homeobox protein nob-1)
- spcs-2 (Signal peptidase complex subunit 2)
- tol-1 (TIR domain-containing protein)

Set: act-5
